# Alstrom syndrome

Organism: Rattus norvegicus
Source: Rat Genome Database disease ontology annotations
Evidence codes: ISO sequence orthology; ISS sequence or structural similarity

A syndrome that is characterized by multiorgan dysfunction. The key features are childhood obesity, blindness due to congenital retinal dystrophy, and sensorineural hearing loss with autosomal recessive inheritance and has material basis in mutations in the ALMS1 gene.

Genes annotated directly (4):
- Kcnh2 (potassium voltage-gated channel subfamily H member 2): ISO from ClinVar PMID:25741868
- Alms1 (ALMS1, centrosome and basal body associated protein): ISO from OMIM; ISO from ClinVar PMID:11941369; ISO PMID:16000322; 5 more | susceptibility, ISO PMID:11941369
- Ctla4 (cytotoxic T-lymphocyte-associated protein 4): ISO from ClinVar PMID:25741868
- Tango2 (transport and golgi organization 2 homolog): ISO from ClinVar PMID:25741868

Identifier: DOID:0050473
Synonyms: ALMS; ALSS; Alstrom's syndrome; Alstrom Hallgren syndrome; Alstroms syndrome
Parent terms: is a autosomal recessive disease; is a ciliopathy; is a retinitis pigmentosa; is a syndrome; is a motor peripheral neuropathy
